Organism: Danio rerio
Source: ZFIN single-gene phenotypes, by affected structure or process
Aspect: biological process

Genes whose perturbation gives this phenotype (6):
- fgfr3 (fibroblast growth factor receptor 3): (increased occurrence) fgfr3<zf3389/zf3389> (AB) ZDB-PUB-200710-20; (increased occurrence) fgfr3<zf3388/zf3388> (AB) ZDB-PUB-200710-20
- frzb (frizzled related protein): (decreased occurrence) zf595Tg + MO3-frzb ZDB-PUB-130710-93
- fzd7a (frizzled class receptor 7a): (decreased occurrence) zf595Tg + MO2-fzd7a ZDB-PUB-130710-93
- loxl3b (lysyl oxidase like 3b): (decreased occurrence) vu234Tg + MO1-loxl3b ZDB-PUB-110124-1
- sox32 (SRY-box transcription factor 32): (increased occurrence) sox32<ta56/ta56>; el137Tg; kca4Tg/+; y1Tg ZDB-PUB-120106-5
- wls (Wnt ligand secretion mediator): (disrupted) wls<c186/c186>; ir937Tg ZDB-PUB-161203-3

Phenotype: chondrocyte proliferation
The multiplication or reproduction of chondrocytes by cell division, resulting in the expansion of their population. A chondrocyte is a polymorphic cell that forms cartilage.
Identifier: GO:0035988
Synonyms: cartilage cell proliferation; chondrocyte cell proliferation
Parent terms: is a cell population proliferation
